# negative regulation of nucleotide-binding oligomerization domain containing 2 signaling pathway

Organism: Bos taurus
Source: Gene Ontology annotations
Aspect: biological process
Evidence codes: IEA electronic annotation

Any process that stops, prevents, or reduces the frequency, rate, or extent of the nucleotide-binding oligomerization domain containing 2 (NOD2) pathway.

Genes annotated directly (3):
- ERBIN (erbb2 interacting protein): involved in, IEA
- TNFAIP3 (TNF alpha induced protein 3): involved in, IEA
- PTPN22 (protein tyrosine phosphatase non-receptor type 22): involved in, IEA

Identifier: GO:0070433
Synonyms: negative regulation of NOD2 signaling pathway; negative regulation of nucleotide-binding oligomerization domain containing 2 signalling pathway
Parent terms: is a negative regulation of nucleotide-binding domain, leucine rich repeat containing receptor signaling pathway; is a regulation of nucleotide-binding oligomerization domain containing 2 signaling pathway
Regulates: negatively regulates nucleotide-binding oligomerization domain containing 2 signaling pathway
